Organism: Homo sapiens
Source: Enrichr library BioPlex 2017
Set type: proteins that physically interact with the named protein or belong to its complex
Resource: http://bioplex.hms.harvard.edu/

Genes (18):
- ACTR6 (actin related protein 6)
- BAG6 (BAG cochaperone 6)
- CPLANE2 (ciliogenesis and planar polarity effector complex subunit 2)
- DDX11 (DEAD/H-box helicase 11)
- ESPL1 (extra spindle pole bodies like 1, separase)
- GET4 (guided entry of tail-anchored proteins factor 4)
- HPS1 (HPS1 biogenesis of lysosomal organelles complex 3 subunit 1)
- HSPA8 (heat shock protein family A (Hsp70) member 8)
- INTU (inturned planar cell polarity protein)
- NCAPG (non-SMC condensin I complex subunit G)
- OSBPL11 (oxysterol binding protein like 11)
- OSBPL9 (oxysterol binding protein like 9)
- PTGES2 (prostaglandin E synthase 2)
- TMEM25 (transmembrane protein 25)
- UBB (ubiquitin B)
- UBE3A (ubiquitin protein ligase E3A)
- UBR4 (ubiquitin protein ligase E3 component n-recognin 4)
- VPS13B (vacuolar protein sorting 13 homolog B)

Set: FUZ
